Transcription factor: MSANTD1 (Myb/SANT DNA binding domain containing 1)
Species: Homo sapiens
Database: ChEA3 tissue library, endocrine glands
Content: genes co-expressed with the factor in samples of this tissue

Co-expressed genes (300):
CACNA1F, HNRNPA1P40, ZNF321P, RP11-69M1.3, RP11-280O24.3, ZNF492, ZNF584, TBPL2, UTS2B, RP11-560G2.2, ANKRD62, RP11-522B15.6, CYP4F22, ADGRG4, CTD-2301A4.1, DCC, KCNC2, GGTA1P, CHRM2, RP11-606M12.1, TNIP3, RP11-745A24.2, RP11-254B13.4, CHEK2, KLRG1,
TACR2, DECR2, PPP1R14A, NUCLEOLINP1, C4BPA, VMAC, GCC1, CACNA1G, SRRD, CD180, MTX1, RP11-382D8.5, ZDHHC12, RP11-209A2.1, FAM174C, DNASE1L3, B9D1, TRPM8, CTC-512J14.7, MTCO1P14, TNFRSF17, DHRS7B, GPR12, RNASEH2C, DUXAP7,
GADD45G, ALDH8A1, ELOCP33, ZNF90P1, SCML4, ASB18, MYB, CHL1, CA14, GMEB1, TMEM67, TLR6, LYSET, TBC1D27P, SLC38A9, MICOS13, ENTREP3, ZNF215, B3GNT4, GOLGA6L22, SYT9, MYT1L, NDUFA8, GRIA3, TEDDM1,
MRPL24, GFRAL, MRPS9, TUBBP1, ZNF425, ZNF18, TMEM156, WASH2P, ICA1L, CXorf38, CTD-2184D3.1, PIGW, TFIP11, OAS1, POLN, PHKG2, SEC14L3, RP11-404O13.4, AC073065.3, SCHIP1, AURKAIP1, RP11-475C16.1, DCAKD, DHX29, MRPL14,
CD2BP2, HFE, MYOZ3, RTL8C, DAMA-236L13.20, CCDC157, ACSS2, PITPNA, HDHD5, GADL1, ZNF660, CTD-2062F14.2, CTD-2026D20.3, RP11-503N18.5, SAMD15, SSR2, SLC61A1, USP38, MRE11, MTCO2P12, TMPRSS3, ACTG1P17, CCDC167, NPAS3, RIMKLA,
ATP1B4, MOV10L1, CACNB4, COMMD3, RPL29P19, WASL, FAM204A, HDAC4, OSBPL6, HYLS1, P4HA3, SLC23A3, OSTC, RP11-386I23.1, ZNF404, HMGB1P39, WDR89, CTD-2545G14.7, ZNF169, DADB-127H9.10, HSD17B2, RP11-353H3.1, POU5F1, ARMH4, RP11-352E6.2,
RP11-124D2.7, SPAAR, BCL2L15, HSD17B13, CSNK2B, SYTL4, NLRP12, RPSAP15, AC006386.1, AC012005.1, IAPP, MTRNR2L7, DPY19L2P2, NDUFAF3, NFKB1, EIF4E2, DLEU1, TMEM154, TRIM34, RP3-370M22.8, RP11-465B22.3, PLEKHG2, KLF4, COL21A1, NDN,
STAC2, TBCCD1, NKAPD1, UQCRHL, MIS12, AC129778.2, SPDYE3, FAM216A, SLC30A10, KIAA2012, TP53I13, NSUN5P2, SYT17, SARDH, METTL8, SPRYD7, ERI3, NGEF, NOS1, RP11-134G8.6, DGUOK, RPLP0P2, NALF1, ST3GAL2, ROCK1P1,
PSMA1, AMPD3, ZNF780A, RP11-425L10.1, LYRM7, CCDC117, RPSAP75, POLR2D, CNPY4, SNRPA1, DNAJC24, ZNF573, HSD3B7, L1TD1, RALBP1, DHODH, MTCYBP18, RPL13P12, RRM2, COMMD3-BMI1, ZNF493, KCNG4, NUDT6, RNF125, FLAD1,
HAUS8, TFR2, TIMM21, DMGDH, WDR54, OPRK1, PRR19, SH2D3A, UQCRH, CHAF1B, ZNF684, ZNF774, C4BPB, CORO7, FDPSP8, BGN, SPRYD4, RP11-270M14.1, SELENOH, FAM180A, FZD3, ARSB, CENPV, TMIGD2, ZNF284,
EPHA10, CTD-3035D6.1, ZNF396, GPALPP1, FABP2, GPR173, BEND2, ZNF677, ZNF707, RP11-15G8.1, RP11-10O17.1, PAG1, MRPS17P1, CFAP97D1, GABRA2, RP5-994D16.11, EFCAB12, CA5A, PLXDC1, SPC24, AC010886.2, RP11-848P1.9, ZNF519, CYP20A1, RP1-283E3.4,
ADD2, RASL10B, NR5A2, ANKUB1, CTD-2192J16.15, TXN2, RIC3, MTATP6P2, DNAJC7, WDR73, NOM1, SLC25A45, ZNF385C, NTRK3, NAALADL2, ZBED5, CFAP74, SMC5, PIK3CD, GABRA3, SF3B6, NOTCH4, RP11-484L7.1, RAD51C, FXN
